Organism: Homo sapiens
Source: Enrichr library Rummagene signatures
Set type: gene sets mined from supplementary tables of open-access papers
Resource: https://rummagene.com/

Labelled down (27):
- POLR1B (RNA polymerase I subunit B)
- POLR1C (RNA polymerase I and III subunit C)
- POLR1D (RNA polymerase I and III subunit D)
- POLR1H (RNA polymerase I subunit H)
- POLR2A (RNA polymerase II subunit A)
- POLR2B (RNA polymerase II subunit B)
- POLR2C (RNA polymerase II subunit C)
- POLR2D (RNA polymerase II subunit D)
- POLR2E (RNA polymerase II, I and III subunit E)
- POLR2F (RNA polymerase II, I and III subunit F)
- POLR2G (RNA polymerase II subunit G)
- POLR2H (RNA polymerase II, I and III subunit H)
- POLR2I (RNA polymerase II subunit I)
- POLR2J (RNA polymerase II subunit J)
- POLR2J2 (RNA polymerase II subunit J2)
- POLR2J3 (RNA polymerase II subunit J3)
- POLR2K (RNA polymerase II, I and III subunit K)
- POLR2L (RNA polymerase II, I and III subunit L)
- POLR3A (RNA polymerase III subunit A)
- POLR3B (RNA polymerase III subunit B)
- POLR3C (RNA polymerase III subunit C)
- POLR3D (RNA polymerase III subunit D)
- POLR3F (RNA polymerase III subunit F)
- POLR3G (RNA polymerase III subunit G)
- POLR3GL (RNA polymerase III subunit GL)
- POLR3H (RNA polymerase III subunit H)
- POLR3K (RNA polymerase III subunit K)

Set: PMC4496176-oncotarget-06-8687-s002.xls-breast down-regulated-Unnamed 67
Study: PMC4496176
